Term: congenital bile acid synthesis defect
Species: Homo sapiens
Database: DISEASES (Jensen lab), knowledge channel; confidence from 1 to 5
Description: A steroid inherited metabolic disorder characterized by abnormal conversion of cholesterol into bile acids which occurs predominantly in the liver.
Identifier: DOID:0050674
Synonyms: CBA; cholestasis with delta(4)-3-oxosteroid-5-beta-reductase deficiency
Parent terms: is a physical disorder; is a cholestasis; is a steroid inherited metabolic disorder
Child terms with annotated genes: congenital bile acid synthesis defect 2 (1)

Genes annotated directly (2):
- HSD3B7 (hydroxy-delta-5-steroid dehydrogenase, 3 beta- and steroid delta-isomerase 7): confidence 5, MedlinePlus
- AKR1D1 (aldo-keto reductase family 1 member D1): confidence 5, MedlinePlus
